Organism: Mus musculus
Source: DIANA-TarBase v9

Targets supported by HITS-CLIP (17):
Actn4, Celf1, D5Ertd579e, Fance, Fez2, Gigyf1, Mideas, Rmnd5a, Rtraf, Sdc1, Sh3bp2, Smc6, Snx18, Top1, Ube2j1, Wasl, Zeb1

microRNA: mmu-miR-7001-5p
